# detection of temperature stimulus

Organism: Mus musculus
Source: Gene Ontology annotations
Aspect: biological process
Evidence codes: IEA electronic annotation; IMP mutant phenotype; ISO sequence orthology

The series of events in which a temperature stimulus (hot or cold) is received and converted into a molecular signal.

Genes annotated directly (3):
- Ano3 (anoctamin 3): involved in, ISO; IEA
- Drgx (dorsal root ganglia homeobox): acts upstream of or within, IMP PMID:11498051
- Ngfr (nerve growth factor receptor (TNFR superfamily, member 16)): acts upstream of or within, IMP (occurs in limb skin) PMID:1317267

Further genes annotated to more specific terms (32):
Asic3 Ntrk1 Pawr Lxn Wdr47 Scn9a Trpv1 Rho Arrb2 Ntsr1 Adora1 Scn10a Tac1 Mmp24 Tac4 Htr2a Tlr4 Scn11a Nrg1 Cxcl12 Ano1 Cartpt Comt Prdm12 Disc1
Grik2 Ephb1 Calca Scrn3 Nr2f6 Cxcr4 Opn4

Identifier: GO:0016048
Synonyms: detection of temperature; detection of thermal stimulus
Parent terms: is a response to temperature stimulus; is a detection of external stimulus; is a detection of abiotic stimulus
Child terms with annotated genes: detection of temperature stimulus involved in sensory perception (32)
